Organism: Homo sapiens
Source: DSigDB
Evidence: PubChem bioassay activity

Targets (4):
- GAPDH (glyceraldehyde-3-phosphate dehydrogenase): IC50 15.8 uM
- HSPA1A (heat shock protein family A (Hsp70) member 1A): IC50 0.332 uM
- HSPA8 (heat shock protein family A (Hsp70) member 8): IC50 2.73 uM
- RNASEH1 (ribonuclease H1)

Compound: NSC119911
